Organism: Homo sapiens
Source: Probes & Drugs

Targets (5):
- PDGFRB (platelet derived growth factor receptor beta): biochemical pActivity 6.28
- KDR (kinase insert domain receptor): biochemical pActivity 6.42
- MET (MET proto-oncogene, receptor tyrosine kinase): biochemical pActivity 8.94
- KIT (KIT proto-oncogene, receptor tyrosine kinase): biochemical pActivity 6.18
- FLT3 (fms related receptor tyrosine kinase 3): biochemical pActivity 6.3

Compound: PD081416
